anterograde axonal transport of neurotransmitter receptor complex
Bos taurus, Gene Ontology annotations

The directed movement of a neurotransmitter receptor complex along microtubules from the cell body toward the cell periphery in nerve cell axons.

Identifier: GO:0140231
Parent terms: is a receptor localization to synapse; is a neurotransmitter receptor transport; is a anterograde axonal protein transport
Aspect: biological process
Evidence codes: IEA electronic annotation

Genes annotated directly (1):
- NETO1 (neuropilin and tolloid like 1): involved in, IEA
